Relations of Homo sapiens PKD2L2 in MSigDB transcription factor motif sets, through Pathway Commons

PKD2L2 has its expression controlled by CUX1; NRF1; POU3F2.